Organism: Homo sapiens
Source: Harmonizome dataset GO Biological Process Annotations
Set type: biological process
Association: gene-biological process associations from curated gene annotations
Measurement: association by literature curation

Genes (17):
AHI1, COL4A1, GPC3, HES1, HES5, HNF1B, KLHL3, LGR4, MEF2C, MTSS1, OSR1, PKD1, PKD2, TACSTD2, WNK4, WNT11, WNT9B

Set: renal tubule morphogenesis
The process in which the renal tubule is generated by specification of cell fate, through the maintenance of cell polarity, regulated cell proliferation and morphogenetic cell rearrangements, shape changes and growth. A renal tubule is a tube that filters, re-absorbs and secretes substances to rid an organism of waste and to play a role in fluid homeostasis. (Gene Ontology, GO_0061333)
Link: http://amigo.geneontology.org/amigo/term/GO:0061333
